# positive regulation of stem cell proliferation

Organism: Bos taurus
Source: Gene Ontology annotations
Aspect: biological process
Evidence codes: IEA electronic annotation; ISS sequence or structural similarity

Any process that activates or increases the frequency, rate or extent of stem cell proliferation.

Genes annotated directly (1):
- HMGA2 (high mobility group AT-hook 2): involved in, ISS

Genes annotated directly: involved in, IEA (8):
TERT GJA1 NR2E1 EPCAM MIR320A-2 MIR320A-1 PTPRC KDM1A

Complexes and other annotated entities (1):
- Bta-Mir-320-P1d_pre stem-loop: involved in, IEA

Further genes annotated to more specific terms (4):
- CCNE1 (cyclin E1)
- TGFB1 (transforming growth factor beta 1)
- KAT7 (lysine acetyltransferase 7)
- THPO (thrombopoietin)

Identifier: GO:2000648
Parent terms: is a positive regulation of cell population proliferation; is a regulation of stem cell proliferation
Regulates: positively regulates stem cell proliferation
Child terms with annotated genes: positive regulation of hematopoietic stem cell proliferation (2); positive regulation of mesenchymal stem cell proliferation (2)
